Organism: Homo sapiens
Source: ChEA3 tissue library, fibroblast
Content: genes co-expressed with the factor in samples of this tissue

Co-expressed genes (300):
COL4A1, COL4A2, DYSF, SYNPO, STK38L, JAG1, CHSY3, SORBS2, EDIL3, ARSH, BGN, CDKN2B, TGFB2, NOTCH3, TRAV39, CNN1, ADAMTS12, C5orf46, KRT7, GDF6, ADAMTS10, DACT1, POSTN, ADGRF5, MYRF,
RGS4, BMP1, TINAGL1, SPARC, INHBA, ITGAV, MICAL2, SLC1A4, TSPAN8, COL4A4, ID4, CCDC190, RGS5, COL4A3, SDC2, EXTL1, HAPLN1, VCAN, GALNT1, MEX3B, HHIP, TNS1, ANOS1, TMC3, AMIGO2,
FOXC2, DMD, BMP6, MAP3K7CL, COL5A1, CDH5, SH2D3C, COL5A3, MYH10, PCDH10, ST6GAL2, SEPTIN5, HEYL, CSF2RB, AFAP1, GSTA1, FERMT2, ENPEP, SPSB1, ITGA11, GATA6, COXFA4L2, CTB-60B18.23, TAGLN, LGMN,
PDLIM3, ADAMTS7, UBE2U, KIAA1755, LRRC32, CALD1, ANKRD6, OR7E28P, HMCN1, NPPB, PLOD1, TLR4, CCDC3, PALLD, NUAK1, KCTD20, NKAIN4, RUSC2, DSP, CMAHP, CDH13, THBS3, TGFB3, CH17-296N19.1, OR12D2,
PLXND1, ACTA2, SRGN, CDH11, NTN4, MFAP3L, PDE10A, SPOCK1, FSTL3, HEY2, KSR1, AMTN, DEPTOR, APBB2, GATA5, IGFBP7, SLAMF8, FBLIM1, CCDC42, MAMDC2, CNTNAP3B, VGLL4, HSPG2, OLFML2B, GALNT2,
CACNA2D1, COL8A1, NLRP1, BHLHE41, MSC, CCDC80, MAB21L2, MEGF6, ADAMTS2, ECSCR, KCTD11, ADAM19, JPH2, SULT1E1, OPN4, RP11-101E5.7, CHSY1, USP35, TGFB1, AC000041.10, AC006987.5, PRR5L, TPM1, MEST, LPCAT2,
PDLIM5, SLC22A23, MDFI, SEL1L3, PTGDR, ZNF469, CD93, C5orf24, TXNDC5, AVEN, ALDH1B1, CLSTN2, WFDC5, SULT1D1P, CDC42EP1, DPYSL3, CST1, MGAM, GALNT10, GIMAP1-GIMAP5, PRSS23, LIMK2, AFAP1L2, COL3A1, FGF16,
COL5A2, ADAM12, CYTL1, LOXL2, PFKP, MYH9, CRCT1, LAMA5, ITGA3, RCAN1, CHPF, YPEL2, IGFL1, XIRP1, PLS3, PLXDC2, RP11-47G11.2, ATP10D, P4HA1, DTX1, AC079781.5, ENDOD1, PDE3A, DLG1, CFH,
IFFO2, CICP7, ENC1, EPDR1, LZTS1, AL590763.16, IER3, LCP2, NPTN, MYO18B, SORT1, C11orf96, SERPINH1, LLNLF-191C12.1, CH507-42P11.8, EDNRA, MN1, SFRP4, GPR158, GRAP, FHL5, CXCL9, ANKRD26P1, MRTFA, ARL4C,
CACNA1H, LOXL3, ORMDL3, KRT18, CYMP, RP11-415I12.2, PI3, SLC24A3, PMEPA1, LGR5, GUCY1A1, CTIF, UNC5C, COL22A1, RGS7BP, BMX, MCAM, MLXIP, BCL6B, CDH8, ARSB, FURIN, SHC4, CHST15, GLRA4,
FN1, TMEM151A, FNDC1, U82695.9, PPP1R3A, RHOJ, ANKRD1, FILIP1L, PTGFRN, ACTN1, SNX25, TES, NCKAP5L, NREP, TRAC, LMO2, MYLK2, PLEKHG5, FBN1, KCNE4, LAMB1, HLA-DRB4, PPP1R18, AGRN, XXBAC-BPG181B23.6,
APLN, SLC6A1, ATOSB, MXRA7, OLFM2, ENG, TBX20, PLOD2, PKNOX2, TPBGL, NXPH4, DLGAP4, LIMS1, AC079325.6, ATP13A2, MLC1, CALHM5, CDH2, LTBP2, EDN1, GBP5, CMPK1, DOK1, LRP5, LOXL1

Transcription factor: FOXS1 (forkhead box S1)
